GO term: DNA binding, bending
Species: Schizosaccharomyces pombe
Database: Gene Ontology annotations
Description: The activity of binding selectively and non-covalently to and distorting the original structure of DNA, typically a straight helix, into a bend, or increasing the bend if the original structure was intrinsically bent due to its sequence.
Identifier: GO:0008301
Synonyms: DNA bending activity; DNA bending involving DNA binding
Parent terms: is a DNA binding
Child terms with annotated genes: sequence-specific DNA binding, bending (2)
Aspect: molecular function
Evidence codes: IDA direct assay

Genes annotated directly (2):
- sap1 (switch-activating protein Sap1): enables, IDA PMID:16195226
- pap1 (DNA-binding transcription factor, oxidative stress-responsive Pap1/Caf3): enables, IDA PMID:9070843

Further genes annotated to more specific terms (2):
- ste11 (DNA-binding transcription factor Ste11)
- mat1-Mc (M-specific transcription factor Mc)
